Organism: Homo sapiens
Source: DIANA-TarBase v9

Targets supported by HITS-CLIP (28):
ATXN1L LRRC8D GATAD2B RHOBTB3 MAGT1 MAP3K1 PSMD13 HOXC10 NCOA3 TFG HYPK SPATS2L RBMS1 AP3S1 ZNF280D PTP4A1 SLC15A4 ARHGAP12 FNDC3B SLC10A7 GPR37 SHPRH NSD1 CYB5R3 CLTC
PTEN MIGA2 LOC128125822

Targets supported by Luciferase Reporter Assay, Western Blot, qPCR (1):
RAP1B

Targets supported by PAR-CLIP (24):
ASCC3 PRP4K CUX1 PTPRG SDR16C5 UBA3 STK38 COX7C EGR1 IRF2BP2 ZNF629 ANKRD40 CDON REPS1 COPS2 FAF1 MFGE8 SF3A1 CPEB4 BBX FMR1 PARD6B ZMYM3 FLNA

microRNA: hsa-miR-518b
